microRNA set: Highly expressed in Endothelial cell sinusoidal
Species: Homo sapiens
Database: miEAA, Cellular miRNAome Highly expressed mature

microRNAs (14):
- hsa-let-7a-5p
- hsa-let-7f-5p
- hsa-miR-100-5p
- hsa-miR-10a-5p
- hsa-miR-126-3p
- hsa-miR-126-5p
- hsa-miR-127-3p
- hsa-miR-191-5p
- hsa-miR-21-5p
- hsa-miR-22-3p
- hsa-miR-222-3p
- hsa-miR-26a-5p
- hsa-miR-92a-3p
- hsa-miR-99b-5p
